Organism: Mus musculus
Source: Enrichr library MGI Mammalian Phenotype Level 4 2024
Set type: genes associated with a phenotype
Resource: http://www.informatics.jax.org/

Genes (78):
Arid5b, Akt1, Irs1, Ddr2, Mc2r, Hmga2, Adcy3, Cnr1, Dnajc3, Umod, Mchr1, Gsk3a, Cnot3, Mstn, Cd36, Kat6b, Slc30a7, Clps, Klf3, Gpam, Rbl1, Cebpb, Tsc22d3, Arhgef11, Mark2,
Col1a1, Lmna, Crebbp, Agpat1, Scd1, Maf1, Gpr21, Agpat2, Slurp1, Irx3, Esrra, Creb3, Mapk8, Gpr50, Pck1, Pnrc2, Ptpn1, Cltrn, SI, Tlr4, Nsun2, Pcna, Eif2b5, Gnas, Bcat2,
Pip4k2b, Pde3b, Plin1, Prkar2b, Mogat2, Ncor1, Dok1, Arrdc3, Zfp217, Pnlip, Pknox1, Lypd3, Dgat1, Idua, Col2a1, Duox2, Fto, Pfas, Tnf, Alkal2, Chd7, Sertad2, Arsb, Sdc3, Rgn,
Sox9, Akap9, Adipor2

Set: Decreased Percent Body Fat/Body Weight MP:0005459
